Organism: Mus musculus
Source: Gene Ontology annotations
Aspect: biological process
Evidence codes: IBA biological aspect of ancestor; ISO sequence orthology

Genes annotated directly (1):
- Slc29a2 (solute carrier family 29 (nucleoside transporters), member 2): involved in, IBA; ISO

Further genes annotated to more specific terms (3):
Slc29a1, Slc29a3, Slc43a3

GO term: guanine transport
The directed movement of guanine, 2-amino-6-hydroxypurine, into, out of or within a cell, or between cells, by means of some agent such as a transporter or pore.
Identifier: GO:0015854
Parent terms: is a purine nucleobase transport
Child terms with annotated genes: guanine transmembrane transport (4)
